# promoters

Organism: Homo sapiens
Source: Harmonizome dataset GeneRIF Biological Term Annotations
Set type: biological term
Association: gene-biological term associations from literature-supported statements describing functions of genes
Measurement: association by literature curation

Genes (598):
ABCA2, ABCB1, ABCG1, ABCG2, ABCG5, ACACA, ACTL6A, ACTN4, ADGRG1, ADRA2A, ADRA2B, ADRA2C, AGO1, AHR, AICDA, AKT2, ALOX12, ANK1, APC, API5, APOE, AR, ART3, ASAH1, ATF4,
BACE1, BACE2, BAHD1, BAP1, BARD1, BBOX1, BCL2, BCL6, BCR, BDNF, BGLAP, BID, BIRC5, BMP2, BMPR2, BNC2, BRCA1, BRD2, BRD4, CABIN1, CACNA1C, CASP2, CASP7, CASP8, CBX1,
CCDC6, CCL2, CCNA2, CCNB1, CCND1, CCND2, CCNT1, CCR5, CD1D, CD226, CD247, CD3G, CD40LG, CD70, CDH1, CDH13, CDK1, CDK2, CDK4, CDK6, CDK9, CDKN1A, CDKN1B, CDKN2A, CEBPA,
CEBPB, CEP41, CES2, CGB3, CHD1, CHD4, CHD9, CHEK1, CHEK2, CHRNA3, CHUK, CIDEB, CIITA, CLDN5, CNR1, COL1A1, COMP, COMT, COPG2, CPM, CREB1, CREBBP, CRYAB, CSF2, CSF3,
CSMD1, CTBP2, CTCF, CTCFL, CTNNB1, CTNND1, CXCR4, CYP11A1, CYP17A1, CYP19A1, CYP21A1P, CYP21A2, CYP3A4, CYP4F3, DDB1, DDIT3, DDR2, DICER1, DLX3, DMD, DNMT1, DNMT3A, DNMT3B, DPF3, DR1,
DRAP1, DRD3, DSC3, DVL3, E2F1, E2F2, E2F4, E2F6, EBF1, EEF1A1, EEF1A2, EGR1, EHMT1, EIF4G2, ELF1, ELF3, ELK1, EP300, EP400, EPAS1, ERBB4, ERCC4, ERCC5, ESR1, ESR2,
ESRRA, ETS1, ETV4, ETV6, EWSR1, EZH2, EZR, FABP4, FAS, FCRL1, FGA, FGB, FGG, FIZ1, FLI1, FLII, FOS, FOXC1, FOXL2, FOXM1, FOXO1, FOXO3, FOXP3, FRG1, FSHB,
FURIN, FUT8, GABPA, GADD45A, GADD45B, GATA1, GCLC, GCLM, GCNT1, GCSAM, GFI1, GHRL, GLA, GLI3, GMEB1, GMEB2, GNB2, GNMT, GNRHR, GPAM, GPM6B, GPN1, GRHL3, GRM5, GSN,
GSTP1, GTF2H4, H1-2, H1-4, H2AZ1, H3-4, H4C16, HAND1, HBB, HBG1, HBP1, HCFC1, HDAC1, HDAC2, HDAC3, HES1, HES5, HGF, HHIP, HIC1, HIF1A, HIF3A, HLA-B, HLA-DRA, HLCS,
HLF, HMGN1, HMMR, HMOX1, HNF1A, HNF4A, HOTAIR, HOXA10, HOXB7, HOXB9, HRAS, HRH1, HSD3B2, HSF1, HSF4, HSP90AA1, HTATIP2, HTR3B, HTR4, HTRA2, HTT, ICAM2, IFI16, IFI35, IFN1@,
IFNG, IGF2, IGFBP1, IL10, IL1B, IL2, IL23A, IL26, IL3, IL4, IL6, ING4, INO80, IRF3, IRF7, IRF8, IRS1, ISL1, ITGA5, ITGB3, IVL, JARID2, JUN, JUNB, JUND,
KAT2A, KAT2B, KAT5, KAT7, KDM1A, KDM5A, KDM5B, KDM6A, KDR, KIR2DL4, KIR2DS2, KIR2DS4, KL, KLF1, KLF10, KLF15, KLF4, KLF5, KLF6, KLK6, KLRD1, KMT2A, KMT2E, KMT5A, KPNA2,
KPNB1, KRT19, KRT8, L3MBTL1, LATS2, LDB1, LEF1, LEP, LHB, LHX3, LIN9, LMNA, LMO2, LPL, LRRTM1, LRRTM2, MACROH2A1, MAGEA12, MAML1, MAOA, MAP4, MAPK1, MAPK14, MAPK3, MAPK8,
MAZ, MBD2, MBD3, MBD4, MCM3AP, MDM2, MECP2, MEF2A, MEST, MET, MGMT, MID1, MIER1, MIR124-1, MIR141, MIR146B, MIR1908, MIR200B, MIR34A, MLH1, MLXIPL, MMP13, MMP3, MMP9, MRPS12,
MRTFA, MSH2, MSRA, MTBP, MTF1, MTHFR, MTOR, MUC1, MYB, MYBL2, MYC, MYOCD, NAIP, NCOA4, NCOR1, NEU3, NEWENTRY, NF1, NFAM1, NFATC1, NFATC2, NFIC, NFKB1, NFKB2, NFKBIA,
NFKBIZ, NFYA, NFYC, NIPBL, NKX2-1, NKX2-5, NME1, NMNAT1, NOBOX, NOLC1, NONO, NOTCH1, NOTCH4, NPAT, NPM1, NQO1, NQO2, NR1H2, NR1H3, NR1I2, NR2E3, NR2F2, NR3C1, NR4A1, NR5A1,
NR5A2, NRF1, NRIP1, OCLN, ONECUT1, OR51E2, OTX2, PADI2, PAF1, PAPPA, PARG, PARP1, PAX3, PAX5, PAX6, PAX8, PCSK9, PDE5A, PELP1, PEMT, PF4, PGR, PHB1, PIAS1, PIK3CD,
PIN1, PITX2, PLAC1, PLAGL1, PLK1, POU2F1, POU4F3, PPARG, PPARGC1A, PPP1R13B, PPP1R13L, PRDM1, PRDM16, PRDM2, PRDM5, PRF1, PRKAR1A, PRKD1, PRKRA, PRL, PROM1, PRPF31, PSEN2, PSMC5, PTCH1,
PTH, PTPA, PTPRC, PURA, PYGO2, RAC1, RAD21, RAD51, RARA, RASSF1, RB1, RBBP8, RBL1, RBL2, RBM15, RBPJ, RCOR1, RECQL, RELA, RELB, REST, RET, RFX1, RFX5, RNASE2,
RND3, RPRD1A, RUNX1, RUNX2, RUNX3, RUVBL1, RUVBL2, RXRA, SALL2, SARS2, SCGB3A1, SCML2, SCNN1B, SERPINB5, SETDB1, SF1, SFPQ, SHH, SIRT1, SKIL, SLC19A1, SLC22A1, SLC23A1, SLC23A2, SLC25A4,
SLC2A11, SLC6A3, SLC6A4, SMAD4, SMAD6, SMAD7, SMARCA2, SMARCA4, SMARCB1, SNAI1, SNAI2, SND1, SNRPN, SOD2, SOX2, SP1, SP3, SPI1, SRCAP, SREBF1, SRF, SRSF3, STAR, STAT2, STAT3,
STAT5A, STAT6, STK11, SUB1, SUMO2, SUMO3, SUV39H1, SYN1, SYNPO, TADA3, TAF4, TARBP2, TBK1, TBL1X, TBL1XR1, TBP, TCEAL7, TCF7L2, TERC, TERT, TFAM, TFAP2A, TFB2M, TFCP2, TFPT,
TGFB1, TGFB1I1, TGFBR2, TH, THAP11, THPO, THRA, TIAM1, TJP1, TNF, TNFRSF10B, TOMM34, TOPBP1, TP53, TP63, TP73, TRERF1, TRIM33, TRRAP, TXNIP, UBC, UBE2I, UBE3A, UBTF, UGT2B7,
USF1, USF2, USP10, USP15, VEGFA, VHL, WARS2, WNT2B, WNT3A, WNT5A, WT1, XRCC5, XRCC6P2, YBX1, YY1, YY2, ZBTB33, ZBTB7A, ZEB2, ZMYM2, ZNF143, ZNF154, ZNF185
